Organism: Mus musculus
Source: miEAA, GO Annotations indirect mature

microRNAs (1):
mmu-miR-30e-5p

microRNA set: regulation of leukocyte adhesion to arterial endothelial cell (GO:1904997)
